Organism: Schizosaccharomyces pombe
Source: PomBase single-locus phenotype annotations

Genes whose perturbation gives this phenotype (1):
- dsk1 (SR protein-specific kinase Dsk1): dsk1delta (deletion, microscopy) PMID:39789818

Further genes annotated to more specific terms (48):
- rqh1 (RecQ type DNA helicase Rqh1)
- rad52 (DNA recombination mediator Rad52 (previously Rad22))
- rad16
- cdc27 (DNA polymerase delta subunit Cdc27)
- rad51 (RecA family recombinase RAD51)
- mre11 (Mre11 nuclease)
- eso1 (mitotic cohesin N-acetyltransferase/DNA polymerase eta Eso1 fusion protein)
- msh2
- smc6 (Smc5-6 complex SMC P-loop ATPase subunit Smc6)
- dbl1 (protein Dbl1)
- wdr70 (WD repeat-containing protein)
- rad21 (mitotic cohesin complex non-SMC subunit Rad21)
- mus7
- nbs1 (Mre11 complex BRCT domain subunit Nbs1)
- cdc24 (DNA replication protein Cdc24)
- fbh1 (DNA helicase I, ubiquitin ligase F-box adaptor Fbh1)
- htb1 (histone H2B Htb1)
- ubp8 (SAGA complex ubiquitin Ubp8)
- mst1 (histone acetyltransferase, KAT5 family Mst1)
- hhp2 (serine/threonine protein kinase (CK1 family) Hhp2)
- mus81 (Holliday junction resolvase subunit Mus81)
- ctp1 (CtIP family endonuclease)
- lig4
- crb2
- mcm6 (MCM DNA helicase complex subunit Mcm6)
- pku80 (Ku domain protein Pku80)
- arp8 (Ino80 complex subunit Arp8)
- rad50
- pol4 (DNA polymerase X family)
- srs2 (UvrD subfamily ATP-dependent DNA helicase)
- pms1 (MutL family mismatch-repair protein Pms1)
- xlf1 (XRCC4-like factor xlf1)
- exo1 (exonuclease I Exo1)
- pku70 (Ku domain protein Pku70)
- rad3 (ATR checkpoint kinase Rad3)
- dna2 (DNA replication endonuclease-helicase Dna2)
- bir1 (survivin Bir1)
- cut2 (securin cut2)
- shf1 (histone H2B-K119 ubiquitin ligase complex (HULC) subunit Shf1)
- rad13
- uve1 (endonuclease Uve1)
- cut14 (condensin complex SMC subunit Smc2)
- xrc4 (protein Xrc4)
- cut8 (nuclear proteasome tethering factor Cut8)
- swi10
- rad55 (DNA recombination mediator, RecA family ATPase Rad55/Rhp55)
- pxd1 (protein Pdx1)
- hhp1 (serine/threonine protein kinase (CK1 family) Hhp1)

Phenotype: abnormal DNA repair
A cellular process phenotype in which DNA repair is abnormal.
Identifier: FYPO:0006567
Parent terms: is a DNA metabolism phenotype
Child terms with annotated genes: abnormal DNA repair during vegetative growth (47); abnormal meiotic mismatch repair (2)
